Organism: Homo sapiens
Source: Enrichr library ARCHS4 TFs Coexp
Set type: genes whose expression correlates most with the named gene across public RNA-seq samples
Resource: http://amp.pharm.mssm.edu/archs4

Genes (299):
PJA1 AL365202.1 PCDHB9 ZNF606 SSBP2 ZNF738 ZNF536 ZNF10 ELAVL2 CCDC90B FAM241B MYEF2 REDIC1 PTP4A1 STARD3NL BRWD1 RTN3 LYARP1 MACROH2A2 TIA1 GRIA4 WDR47 ZNF713 RO60 YWHAQ
IP6K2 PCDHB2 RBM4B RUFY2 KIDINS220 PCDHB16 ZNF891 JAKMIP2 SKA2 WASF1 ANGPT2 REEP1 RND3 ST8SIA2 VN1R42P SPAG16 RNF2P1 CTD-3138B18.4 FBXO16 RIMKLB SRGAP3 RCN2 CTD-2301A4.3 AASDHPPT NCBP2
RP11-403B2.10 DDX5 ACTL6B SLC68A1 TBC1D30 ZNF669 NXPH1 FIG4 MYO16 WSB1 CBX5 FZD3 TMEM128 C17orf100 HSF2 TUBB2B TRO MAGEH1 STMN1 PIK3R3 SVOP ZNF124 LRRC49 TERF2IP ARMH4
SETBP1 TUBA1A BNIP3P5 ELAVL4 NOVA1 AKAP6 CSRNP3 ANKRD46 BNIP3P16 PAFAH1B3 ARRDC3 KLC1 NREP SMARCE1 ZNF626 TUBB3 DDX25 MAGED4B FAM229B FEZ1 CADM1 FUT1 ZNF821 TRAM1L1 PPP2CA
ZNF429 TUBB2BP1 THAP2 ZNF625 TP53BP1 RAB1A FEM1C DLX1 NDUFA5 ZSCAN9 SRP14 RP11-526A4.1 KMT2E GET1 ZNF449 SLC25A39P1 SRP9 COPS8 DAAM1 TOX3 SCOC RP11-342L8.2 CNOT7 ZNF677 RP11-17M15.2
VEZT PSPHP1 SANBR ERV3-1 HDAC2 KIFAP3 DLX5 PAIP2 CDH2 RTN1 HDAC8 POLB BEX1 ZNF737 PNMA1 MAPK8 LRRTM4 INA ZNF300 ACTR10 RAB2B UBE2V2 FNBP1L ZNF134 ATL1
TCTN2 ZNF334 RAB2A RSPRY1 CALM2 TMEM35A FHIP2A BLCAP MAGED2 NUDT11 USP11 SOX11 PCDHB17P CEP15 TRIM36 MAGED1 RP11-104G3.7 FBXO21 NIM1K DLX2 TUBB2A GAS2L3 BTF3L4 KBTBD6 JPT1
RGPD1 ING3 DTD1 MORF4L1 TRIM2 UBE2E3 MAP3K13 CACFD1 RP11-15E18.5 ZNF610 ZNF292 TTC3 ATF7IP VBP1 MAP2 ATAD1 LDHAL6CP PRPSAP2 GABRA2 KLHL9 ZNF460 ZSCAN23 RFX3 ABI2 UGGT2
SOX4 SKP1 ZNF254 LRFN5 BRD8 FAM110B AC090774.2 KLHL7 EIF1B NUDT10 SNCAIP TCF4 ZMYM5 FDPSP3 MED17 BEX2 NARF ZNF702P EPHB1 TVP23CP2 ZNF564 DCC CEP170P1 GDAP1 TSG101
ZNF883 HSDL1 RUFY3 MLLT11 GNAI3 CTD-3006G17.2 RP11-208G20.2 SBNO1 PGAP1 DPYSL2 BICD1 PFN2 WDR17 ZC2HC1A MARCHF6 ZNF714 GTF2IP11 ZCCHC12 ZNF286A ZNF674 C18orf32 RP3-449O17.1 BEX4 SRR CTNNA2
CRMP1 ZSWIM5 DNER TMEFF2 CTD-2554C21.2 ZNF253 APC TMSB15A ZNF195 MPPED2 C2orf81 DPYSL5 KDM5B DRAXIN IFT81 MAGED4 FBXO42 GSTA4 DLX6 RP11-71H17.1 CD200 ZNF382 FBXL2 FOCAD TM2D3
RP11-646I6.3 SLC17A6 ATXN10 SPATA6L SP9 SOX6 PAK5 ZNF791 SARAF PTBP2 FXYD6 CEP170 CTD-2372A4.1 SNTG1 WDR73 GNG2 CXADR MTMR7 ZNF91 CHD7 ZNF454 SLC16A14 ROBO1 KLHL27

Set: ZNF627 human tf ARCHS4 coexpression
